Organism: Homo sapiens
Source: ChEA3 tissue library, all tissues
Content: genes co-expressed with the factor in samples of this tissue

Co-expressed genes (300):
RP11-29H23.7, VDAC2P2, CEACAM4, RP11-247I13.6, TRAV26-2, ZBTB12BP, TRBV6-3, BTN2A3P, RFX5, TRBV6-2, CNTRL, DENND4B, TMLHE, INTS14, TASL, TIPE2, CLEC2D, KLRC3, IGBP1P4, DIAPH1, ZNF620, TMEM185A, ZNF549, TRGV3, TRAV26-1,
KIR2DS4, KLRC2, RP11-454P7.1, SLC15A2, CLECL1, MCTP2, APMAP, RP13-228J13.5, HTRA2, SUDS3P1, ZNF823, NSFL1C, RP11-545M17.2, ZSWIM3, EIF4A1P7, KLRC4, CIAO2AP2, URB2, TREX1, PDZRN4, KBTBD6, GALM, RP3-468K18.7, SNRNP25, GNRH2,
SUMO2P20, CXCL12, CEP135, ZNF134, OLA1P1, ZNF436, AC004951.5, TESK2, ZFPL1, TMEM198, RXFP2, EXOC3, IGBP1P1, RP11-386G11.11, AC009299.5, ZNF229, AC016700.6, GTF2B, RP11-62H7.3, UBXN7, PSMG1, EFTUD2, TRPM1, DCPS, RIOK2,
KRTAP5-2, AC018892.9, RP11-345P4.6, RP1-276J11.2, IRAK4, PKMYT1, ZNF160, ASNSD1, CEBPE, AL596220.1, ADH5P2, ZNF575, RP11-22B23.2, AC013264.1, GGNBP2, VN1R108P, RP11-17M15.2, TRMT61B, UNK, CHIA, HMGN2P11, ITPA, RP11-551L14.7, SLC25A35, BCAT2,
SLC8B1, CTD-2262B20.1, ATP6V1B2, MACROH2A2, HNRNPA1P19, ORMDL1, ERAS, LEMD2, GID8, MRPL46, AGKP1, NXPH2, NIP7, MAGED4B, RNF7P1, XRCC6, LRRC24, PUSL1, ISCA2, RABGEF1, SMG8, SLBP, HMCES, CCDC42, TTLL1,
DHX38, AC073465.3, RAE1, CDK5RAP1, JPT1, TMEM71, SMARCB1, SP9, RP11-176H8.1, NKIRAS2, PSMD4, GLYATL1P4, RP5-1057J7.1, SAMD10, RP1-283E3.4, HMOX2, CTB-167G5.6, ZNF207, BLCAP, HNRNPA1P2, CTD-2525I3.8, ZSCAN26, RNF25, CD74, EMC4,
CTC-563A5.4, BMP3, SIN3A, REL, ZFYVE27, UQCRFS1P1, AKAP7, RSBN1, PARP8, KBTBD4, ATP5MKP1, AC087650.1, DUSP14, HMG20A, CRABP1, HSPD1P10, CALB2, OR52K3P, MTND4P25, RP11-380G5.3, NCSTN, ACTR8, CRH, TBL3, INTS12,
GPR143, BLOC1S5, METTL3, ESS2, TMEM39B, KLHL11, IL19, AC009014.3, SF3A3, OLA1, TRPC4AP, KLHDC4, RP11-15K19.2, GALNS, RP11-75L1.2, DBIL5P2, ACTL6B, PIGC, ASB16, CACFD1, RP11-512F24.1, VN1R81P, LCT, GBE1, NCAPH2,
DEDD2, SPATA25, CTSO, VSTM2A, HARS1, SAMM50, ZNF574, AC007347.1, RP11-438P9.2, AC002310.13, QRFP, CBFA2T3, TBC1D14, TRAFD1, YWHAQ, ATP5PDP3, SLC37A4, ACTB, RP11-157K17.5, PIGCP1, IGBP1, BABAM1, INTS9, THUMPD2, ZNF764,
OSTCP5, WRAP53, PUF60, EIF4A1P2, NAGK, CTD-2518G19.1, RP11-277P12.6, EEPD1, TUBB2BP1, FAHD2CP, KDM5A, CTC-428G20.1, POLB, RP11-167N4.4, ZNF512, AC092569.2, SLC16A2, ZBTB49, RP11-535M15.2, FAM156A, PDCD2, HNRNPA1P69, RP11-467L13.5, NTHL1, PPP2R1B,
FRG1EP, FLYWCH2, RBM4, CREB1, PAFAH1B3, POLR1C, DDX59, WRAP73, SNRPGP9, FBXO10, HNRNPA1P56, NXF2, TOMM34, TCP11L1, ZNF274, KLHDC3, CICP16, SDCBPP2, RP11-344E13.1, GGN, RP11-553E24.1, RPS11P5, AAAS, AC004985.12, WDR18,
ING4, ATAT1, RP5-981L23.2, NOP2, WDR86, QARS, LINGO3, KLF7P1, DLX1, NPW, LINS1, TMEM179B, RPS8P6, ADRM1, ZNF174, ACTR5, MAP1LC3B2, UBE2J2, TRIM68, USP11, MAGEL2, TRAT1, ZBTB17, HSDL1, RP11-1264N5.1

Transcription factor: ZKSCAN4 (zinc finger with KRAB and SCAN domains 4)
